Set: 20054351-Table3
Species: Homo sapiens
Database: Harmonizome dataset GeneSigDB Published Gene Signatures
Study: PMID:20054351
Link: http://genesigdb.org/genesigdb/signaturedetail.jsp?signatureId=20054351-Table3
Set type: PubMedID
Association: gene-PubMedID associations by PubMedID of publication reporting gene signature
Measurement: association by data aggregation

Genes (12):
- TFAP2C (transcription factor AP-2 gamma)
- FUT8 (fucosyltransferase 8)
- PELI2 (pellino E3 ubiquitin protein ligase family member 2)
- MAP3K11 (mitogen-activated protein kinase kinase kinase 11)
- ASH2L (ASH2 like, histone lysine methyltransferase complex subunit)
- RASSF5 (Ras association domain family member 5)
- IRAK1 (interleukin 1 receptor associated kinase 1)
- FNDC3B (fibronectin type III domain containing 3B)
- TAGLN2 (transgelin 2)
- GLCCI1 (glucocorticoid induced 1)
- ARID3B (AT-rich interaction domain 3B)
- GPD2 (glycerol-3-phosphate dehydrogenase 2)
